Organism: Homo sapiens
Source: Human Phenotype Ontology gene annotations

Genes with this phenotype in their diseases (13):
- DNAAF5 (dynein axonemal assembly factor 5): primary ciliary dyskinesia 18 (OMIM:614874, 1/1)
- RSPH4A (radial spoke head component 4A): primary ciliary dyskinesia 11 (OMIM:612649, 1/1)
- RSPH1 (radial spoke head component 1): primary ciliary dyskinesia 24 (OMIM:615481, 1/12)
- RSPH3 (radial spoke head 3): primary ciliary dyskinesia 32 (OMIM:616481)
- DNAAF4 (dynein axonemal assembly factor 4): primary ciliary dyskinesia 25 (OMIM:615482, 6/7)
- DNAAF11 (dynein axonemal assembly factor 11): primary ciliary dyskinesia 19 (OMIM:614935, 12/12)
- CFAP298: primary ciliary dyskinesia 26 (OMIM:615500, 1/1)
- DNAAF1 (dynein axonemal assembly factor 1): primary ciliary dyskinesia 13 (OMIM:613193, 8/8)
- CFAP300: ciliary dyskinesia, primary, 38 (OMIM:618063, 3/3)
- ZMYND10 (zinc finger MYND-type containing 10): primary ciliary dyskinesia 22 (OMIM:615444, 7/7)
- DNAAF3 (dynein axonemal assembly factor 3): primary ciliary dyskinesia 2 (OMIM:606763)
- TTC12 (tetratricopeptide repeat domain 12): ciliary dyskinesia, primary, 45 (OMIM:618801)
- DNAI1 (dynein axonemal intermediate chain 1): primary ciliary dyskinesia 1 (OMIM:244400, 1/1)

Phenotype: Immotile cilia
Identifier: HP:0012263
Parent terms: is a Abnormal ciliary motility
